# positive regulation of cell-cell adhesion (GO:0022409)

Organism: Drosophila melanogaster
Source: FlyEnrichr library GO Biological Process 2018
Set type: genes annotated to a Gene Ontology biological process

Genes (11):
Sec23, RhoL, peb, Ten-m, Rap1, Sec24CD, Gbp1, Ten-a, sli, robo2, robo1
